GOBP_NEURAL_RETINA_DEVELOPMENT
Homo sapiens, MSigDB 2026.2.Hs, GO biological process

neural retina development

Exact source: GO:0003407

Members (53):
- ACTL6A (actin like 6A)
- ATOH7 (atonal bHLH transcription factor 7)
- ATP2B4 (ATPase plasma membrane Ca2+ transporting 4)
- ATP8A2 (ATPase phospholipid transporting 8A2)
- BBS4 (Bardet-Biedl syndrome 4)
- BSG (basigin (Ok blood group))
- CALB1 (calbindin 1)
- CASP2 (caspase 2)
- CRB2 (crumbs cell polarity complex component 2)
- DLL4 (delta like canonical Notch ligand 4)
- DLX1 (distal-less homeobox 1)
- DLX2 (distal-less homeobox 2)
- DSCAM (DS cell adhesion molecule)
- FOS (Fos proto-oncogene, AP-1 transcription factor subunit)
- FOXN4 (forkhead box N4)
- GPM6A (glycoprotein M6A)
- HIPK1 (homeodomain interacting protein kinase 1)
- HIPK2 (homeodomain interacting protein kinase 2)
- LHX1 (LIM homeobox 1)
- MEGF11 (multiple EGF like domains 11)
- NEUROD1 (neuronal differentiation 1)
- NEUROD4 (neuronal differentiation 4)
- NRL (neural retina leucine zipper)
- PER2 (period circadian regulator 2)
- POU4F2 (POU class 4 homeobox 2)
- PROM1 (prominin 1)
- PSEN1 (presenilin 1)
- PTF1A (pancreas associated transcription factor 1a)
- PTPRM (protein tyrosine phosphatase receptor type M)
- RDH13 (retinol dehydrogenase 13)
- RORB (RAR related orphan receptor B)
- RP1 (RP1 axonemal microtubule associated)
- RPE65 (retinoid isomerohydrolase RPE65)
- RS1 (retinoschisin 1)
- SAMD11 (sterile alpha motif domain containing 11)
- SAMD7 (sterile alpha motif domain containing 7)
- SDK1 (sidekick cell adhesion molecule 1)
- SDK2 (sidekick cell adhesion molecule 2)
- SIX3 (SIX homeobox 3)
- SLC17A7 (solute carrier family 17 member 7)
- SLC17A8 (solute carrier family 17 member 8)
- SMARCA4 (SWI/SNF related BAF chromatin remodeling complex subunit ATPase 4)
- SMARCD3 (SWI/SNF related BAF chromatin remodeling complex subunit D3)
- SOX8 (SRY-box transcription factor 8)
- SOX9 (SRY-box transcription factor 9)
- TFAP2A (transcription factor AP-2 alpha)
- TFAP2B (transcription factor AP-2 beta)
- TGFB2 (transforming growth factor beta 2)
- THY1 (Thy-1 cell surface antigen)
- TOPORS (TOP1 binding arginine/serine rich protein, E3 ubiquitin ligase)
- TSPAN12 (tetraspanin 12)
- USP45 (ubiquitin specific peptidase 45)
- ZHX2 (zinc fingers and homeoboxes 2)
